microRNA set: CDC42
Species: Homo sapiens
Database: miEAA, NPInter mature

microRNAs (76):
hsa-miR-654-3p hsa-miR-329-3p hsa-miR-548f-3p hsa-miR-380-3p hsa-miR-4270 hsa-miR-1323 hsa-miR-3065-3p hsa-miR-361-3p hsa-miR-93-3p hsa-miR-603 hsa-miR-497-3p hsa-miR-15b-3p hsa-miR-4282 hsa-miR-548a-3p hsa-miR-922 hsa-miR-373-3p hsa-miR-495-3p hsa-miR-335-3p hsa-miR-195-3p hsa-miR-548e-3p hsa-miR-1179 hsa-miR-92a-1-5p hsa-miR-891b hsa-miR-4273 hsa-miR-33b-3p
hsa-miR-377-3p hsa-miR-583 hsa-miR-629-3p hsa-miR-7-2-3p hsa-miR-520a-3p hsa-miR-516b-3p hsa-miR-4255 hsa-miR-363-3p hsa-miR-20a-3p hsa-miR-33a-3p hsa-miR-513b-5p hsa-miR-1265 hsa-miR-424-3p hsa-miR-548d-3p hsa-miR-106b-3p hsa-miR-759 hsa-miR-29c-3p hsa-miR-532-3p hsa-miR-616-3p hsa-miR-1182 hsa-miR-185-3p hsa-miR-526b-3p hsa-miR-569 hsa-miR-29a-3p hsa-miR-32-3p
hsa-miR-548o-3p hsa-miR-525-3p hsa-miR-3148 hsa-miR-137-3p hsa-miR-548x-3p hsa-miR-7-1-3p hsa-miR-367-3p hsa-miR-92b-3p hsa-miR-29b-2-5p hsa-miR-586 hsa-miR-518c-3p hsa-miR-16-1-3p hsa-miR-3145-3p hsa-miR-4303 hsa-miR-760 hsa-miR-1248 hsa-miR-183-3p hsa-miR-6838-5p hsa-miR-578 hsa-miR-499a-3p hsa-miR-15a-3p hsa-miR-513a-3p hsa-miR-1279 hsa-miR-25-3p hsa-miR-4306
hsa-miR-630
